# Elevated expression in Trophoblast cells (cell type group) (part 1 of 2)

Organism: Homo sapiens
Source: Human Protein Atlas

Genes (887):
- AADACL3: (group enriched, 4.3 nCPM)
- AADAT: (cell type enhanced, 113.0 nCPM)
- AATF: (cell type enhanced, 102.7 nCPM)
- ABCA7: (cell type enhanced, 473.9 nCPM)
- ABCB8: (cell type enhanced, 113.1 nCPM)
- ABCD1: (cell type enhanced, 37.5 nCPM)
- ABCG2: (group enriched, 116.4 nCPM)
- ABHD5: (cell type enhanced, 685.1 nCPM)
- ABT1: (cell type enhanced, 116.8 nCPM)
- AC004556.3: (cell type enhanced, 38.5 nCPM)
- ACADVL: (cell type enhanced, 828.1 nCPM)
- ACAN: (cell type enriched, 224.7 nCPM)
- ACKR2: (cell type enhanced, 9.3 nCPM)
- ACOX3: (cell type enhanced, 151.9 nCPM)
- ACSS1: (cell type enhanced, 574.1 nCPM)
- ACTB: (cell type enhanced, 16961.8 nCPM)
- ACVRL1: (cell type enhanced, 54.3 nCPM)
- ADA: (cell type enhanced, 213.3 nCPM)
- ADAM12: (group enriched, 1570.4 nCPM)
- ADAM15: (cell type enhanced, 262.5 nCPM)
- ADAM8: (cell type enhanced, 136.8 nCPM)
- ADAMTS1: (cell type enhanced, 339.6 nCPM)
- ADAMTS19: (cell type enhanced, 256.0 nCPM)
- ADAMTS20: (group enriched, 50.3 nCPM)
- ADAMTSL4: (cell type enhanced, 174.5 nCPM)
- ADAP2: (group enriched, 144.2 nCPM)
- ADGRG1: (cell type enhanced, 276.2 nCPM)
- ADM: (group enriched, 1814.1 nCPM)
- ADRB1: (cell type enhanced, 99.7 nCPM)
- AFAP1 (actin filament associated protein 1): (cell type enhanced, 367.6 nCPM)
- AFAP1L1 (actin filament associated protein 1 like 1): (cell type enhanced, 109.1 nCPM)
- AKR1B1: (cell type enhanced, 2450.6 nCPM)
- AKR1B15: (cell type enhanced, 26.8 nCPM)
- ALAS1: (cell type enhanced, 420.3 nCPM)
- ALDH7A1: (cell type enhanced, 792.4 nCPM)
- AMELY: (cell type enhanced, 2.3 nCPM)
- ANGPT4: (group enriched, 94.4 nCPM)
- ANKRD24: (cell type enhanced, 33.7 nCPM)
- ANXA5: (cell type enhanced, 1407.8 nCPM)
- ANXA8: (cell type enhanced, 36.4 nCPM)
- AP1M2 (adaptor related protein complex 1 subunit mu 2): (cell type enhanced, 179.0 nCPM)
- AP2A1 (adaptor related protein complex 2 subunit alpha 1): (cell type enhanced, 355.1 nCPM)
- APELA: (cell type enhanced, 40.6 nCPM)
- APEX2 (apurinic/apyrimidinic endodeoxyribonuclease 2): (cell type enhanced, 59.5 nCPM)
- APMAP: (cell type enhanced, 1001.3 nCPM)
- APOBEC3H: (cell type enhanced, 7.9 nCPM)
- ARG2: (cell type enhanced, 901.3 nCPM)
- ARHGAP11B: (cell type enhanced, 1.5 nCPM)
- ARHGDIB (Rho GDP dissociation inhibitor beta): (cell type enhanced, 1010.2 nCPM)
- ARHGEF16: (cell type enhanced, 91.6 nCPM)
- ARID3A (AT-rich interaction domain 3A): (cell type enhanced, 797.6 nCPM)
- ARID5B: (cell type enhanced, 1516.1 nCPM)
- ARSK: (cell type enhanced, 88.1 nCPM)
- ASCL2: (cell type enriched, 1529.3 nCPM)
- ASNSD1 (asparagine synthetase domain containing 1): (cell type enhanced, 113.0 nCPM)
- ASPSCR1: (cell type enhanced, 389.3 nCPM)
- ATG9B: (group enriched, 393.3 nCPM)
- ATIC: (cell type enhanced, 238.8 nCPM)
- ATP10D: (cell type enhanced, 614.2 nCPM)
- ATP1A4: (cell type enhanced, 63.9 nCPM)
- ATP6V1B1: (group enriched, 42.2 nCPM)
- ATP6V1E1 (ATPase H+ transporting V1 subunit E1): (cell type enhanced, 637.0 nCPM)
- AURKB: (cell type enhanced, 102.8 nCPM)
- AXIN2: (cell type enriched, 144.3 nCPM)
- B3GNT3: (cell type enhanced, 114.9 nCPM)
- B4GALT3: (cell type enhanced, 144.6 nCPM)
- B4GALT4: (cell type enhanced, 188.7 nCPM)
- B4GALT7: (cell type enhanced, 186.3 nCPM)
- BACE2: (cell type enhanced, 1235.3 nCPM)
- BATF3: (cell type enhanced, 58.0 nCPM)
- BCAM (basal cell adhesion molecule (Lutheran blood group)): (cell type enhanced, 899.4 nCPM)
- BCAP31: (cell type enhanced, 628.4 nCPM)
- BCL2L12: (cell type enhanced, 153.5 nCPM)
- BCORL1: (cell type enhanced, 197.2 nCPM)
- BET1: (cell type enhanced, 261.2 nCPM)
- BEX3: (cell type enhanced, 1863.6 nCPM)
- BIRC5: (cell type enhanced, 178.1 nCPM)
- BIRC7: (cell type enhanced, 88.9 nCPM)
- BLOC1S4: (cell type enhanced, 114.0 nCPM)
- BMP7: (cell type enhanced, 219.6 nCPM)
- BNIP3: (cell type enhanced, 673.2 nCPM)
- BPGM: (group enriched, 559.2 nCPM)
- BSG (basigin (Ok blood group)): (cell type enhanced, 1877.9 nCPM)
- BTG3: (cell type enriched, 2124.9 nCPM)
- BZW2: (cell type enriched, 1570.7 nCPM)
- C10orf95: (cell type enhanced, 52.2 nCPM)
- C12orf75: (cell type enhanced, 1968.3 nCPM)
- C18orf54: (cell type enhanced, 35.6 nCPM)
- C1orf115: (cell type enhanced, 245.9 nCPM)
- C1QTNF6: (cell type enriched, 598.7 nCPM)
- C2CD4D: (cell type enhanced, 13.4 nCPM)
- C7orf33: (cell type enhanced, 17.7 nCPM)
- C8orf58: (cell type enhanced, 62.3 nCPM)
- CALHM2: (cell type enhanced, 105.2 nCPM)
- CALHM3: (group enriched, 10.9 nCPM)
- CALHM4: (cell type enriched, 104.4 nCPM)
- CALR: (cell type enhanced, 2366.5 nCPM)
- CALU: (cell type enhanced, 897.9 nCPM)
- CAPG: (cell type enhanced, 508.5 nCPM)
- CAPN6: (cell type enriched, 253.4 nCPM)
- CARD18: (cell type enhanced, 141.8 nCPM)
- CASTOR1: (cell type enhanced, 88.4 nCPM)
- CASTOR2: (cell type enhanced, 103.2 nCPM)
- CCDC81: (cell type enhanced, 46.2 nCPM)
- CCNA2: (cell type enhanced, 96.8 nCPM)
- CCNB1: (cell type enhanced, 893.1 nCPM)
- CCNDBP1: (cell type enhanced, 1449.0 nCPM)
- CCNE1: (cell type enriched, 2489.6 nCPM)
- CCNQ: (cell type enhanced, 128.6 nCPM)
- CCR1: (cell type enhanced, 126.8 nCPM)
- CCR7: (cell type enhanced, 575.9 nCPM)
- CCSAP: (cell type enhanced, 151.2 nCPM)
- CD274: (cell type enhanced, 72.9 nCPM)
- CD276: (cell type enhanced, 320.9 nCPM)
- CDC20: (cell type enhanced, 148.4 nCPM)
- CDC37: (cell type enhanced, 623.2 nCPM)
- CDCA3: (cell type enhanced, 84.3 nCPM)
- CDCA4: (cell type enhanced, 192.0 nCPM)
- CDCA5: (cell type enhanced, 46.9 nCPM)
- CDH5: (group enriched, 126.4 nCPM)
- CDK1: (cell type enhanced, 161.3 nCPM)
- CDK2: (group enriched, 245.2 nCPM)
- CDK7: (group enriched, 381.0 nCPM)
- CDKN1C (cyclin dependent kinase inhibitor 1C): (group enriched, 618.2 nCPM)
- CDO1 (cysteine dioxygenase type 1): (group enriched, 715.7 nCPM)
- CDT1: (cell type enhanced, 101.6 nCPM)
- CEBPA: (cell type enhanced, 278.4 nCPM)
- CEBPB: (cell type enhanced, 1822.8 nCPM)
- CELA1: (cell type enhanced, 5.7 nCPM)
- CENPN: (cell type enhanced, 111.0 nCPM)
- CENPX: (cell type enhanced, 638.4 nCPM)
- CGA: (cell type enriched, 124496.5 nCPM)
- CGB2: (cell type enriched, 9.3 nCPM)
- CGB3: (cell type enriched, 952.9 nCPM)
- CGB5: (cell type enriched, 19.5 nCPM)
- CGB7: (cell type enriched, 85.5 nCPM)
- CGB8: (cell type enriched, 41.4 nCPM)
- CHPF: (cell type enhanced, 376.0 nCPM)
- CHST14: (cell type enhanced, 55.3 nCPM)
- CITED2: (cell type enhanced, 1005.7 nCPM)
- CKMT1A: (cell type enhanced, 109.3 nCPM)
- CKMT1B: (cell type enhanced, 165.9 nCPM)
- CKS1B (CDC28 protein kinase regulatory subunit 1B): (cell type enhanced, 525.8 nCPM)
- CLDN19: (group enriched, 360.7 nCPM)
- CLDN6: (cell type enriched, 174.3 nCPM)
- CLEC1A: (group enriched, 97.4 nCPM)
- CLIC3 (CLIC family member 3): (group enriched, 2612.8 nCPM)
- CLIP1: (cell type enhanced, 1160.5 nCPM)
- CLMB (calcimembrin): (cell type enhanced, 145.9 nCPM)
- CLTA: (cell type enhanced, 1536.1 nCPM)
- CMAS: (group enriched, 884.6 nCPM)
- CMTM3: (cell type enhanced, 327.3 nCPM)
- CNPY2: (cell type enhanced, 501.5 nCPM)
- CNPY3: (cell type enhanced, 253.1 nCPM)
- CNPY4: (cell type enhanced, 46.2 nCPM)
- COL21A1: (cell type enhanced, 331.4 nCPM)
- COL27A1: (cell type enhanced, 251.6 nCPM)
- COL4A1: (cell type enhanced, 1310.1 nCPM)
- COL4A2: (cell type enhanced, 1147.6 nCPM)
- COLEC12: (cell type enhanced, 496.5 nCPM)
- COLGALT1: (cell type enhanced, 109.3 nCPM)
- COMT: (cell type enhanced, 1150.1 nCPM)
- CORO1B: (cell type enhanced, 342.8 nCPM)
- CORO6: (group enriched, 61.5 nCPM)
- COTL1: (cell type enhanced, 2134.1 nCPM)
- CPT2: (cell type enhanced, 107.9 nCPM)
- CRH: (group enriched, 249.8 nCPM)
- CROT: (cell type enhanced, 222.8 nCPM)
- CRYBA1: (cell type enhanced, 6.3 nCPM)
- CRYBG1: (cell type enhanced, 1007.5 nCPM)
- CRYBG2: (group enriched, 120.1 nCPM)
- CSF1R: (group enriched, 226.4 nCPM)
- CSF2RA: (group enriched, 523.6 nCPM)
- CSF3R: (group enriched, 3282.6 nCPM)
- CSH1: (cell type enriched, 1043.9 nCPM)
- CSH2: (cell type enriched, 128.8 nCPM)
- CSHL1: (cell type enriched, 9.4 nCPM)
- CTSL: (cell type enhanced, 1915.0 nCPM)
- CTXND2: (cell type enhanced, 9.7 nCPM)
- CXCR6 (C-X-C motif chemokine receptor 6): (cell type enhanced, 113.2 nCPM)
- CYB5R1: (cell type enhanced, 388.8 nCPM)
- CYP11A1: (cell type enhanced, 371.8 nCPM)
- CYP19A1: (cell type enriched, 5387.9 nCPM)
- CYP2J2: (cell type enhanced, 311.7 nCPM)
- DAB2: (cell type enhanced, 941.8 nCPM)
- DACT2: (cell type enriched, 258.8 nCPM)
- DCST2: (cell type enhanced, 26.4 nCPM)
- DCTN6: (cell type enhanced, 275.1 nCPM)
- DCX: (cell type enhanced, 20.9 nCPM)
- DDA1: (cell type enhanced, 306.4 nCPM)
- DDB1: (cell type enhanced, 543.8 nCPM)
- DDOST: (cell type enhanced, 403.7 nCPM)
- DDX28: (cell type enriched, 121.0 nCPM)
- DDX43: (group enriched, 28.9 nCPM)
- DEDD2 (death effector domain containing 2): (cell type enhanced, 211.3 nCPM)
- DEGS1: (cell type enhanced, 361.6 nCPM)
- DEPDC1: (cell type enhanced, 38.7 nCPM)
- DEPDC1B (DEP domain containing 1B): (cell type enhanced, 191.7 nCPM)
- DEPDC7: (cell type enhanced, 77.2 nCPM)
- DEPP1: (cell type enhanced, 402.9 nCPM)
- DHRS9: (cell type enhanced, 577.4 nCPM)
- DIO2: (group enriched, 1049.8 nCPM)
- DIO3: (group enriched, 104.4 nCPM)
- DLX3: (cell type enriched, 111.3 nCPM)
- DLX4: (cell type enriched, 102.2 nCPM)
- DLX5: (group enriched, 361.2 nCPM)
- DLX6: (cell type enhanced, 97.2 nCPM)
- DNAJB9: (cell type enhanced, 828.0 nCPM)
- DNASE2: (cell type enhanced, 131.9 nCPM)
- DNMT1: (cell type enhanced, 570.4 nCPM)
- DPEP2 (dipeptidase 2): (cell type enhanced, 108.6 nCPM)
- DPEP2NB: (cell type enriched, 84.0 nCPM)
- DPP4: (cell type enhanced, 238.1 nCPM)
- DPPA2: (group enriched, 16.5 nCPM)
- DPRX: (cell type enhanced, 7.4 nCPM)
- DTYMK: (cell type enhanced, 172.4 nCPM)
- DUS2: (cell type enhanced, 74.4 nCPM)
- DUSP9: (cell type enriched, 1984.4 nCPM)
- E2F4: (cell type enhanced, 136.3 nCPM)
- EBI3: (cell type enriched, 973.7 nCPM)
- ECH1: (cell type enhanced, 384.9 nCPM)
- ECI2: (cell type enhanced, 373.9 nCPM)
- EDEM2: (cell type enhanced, 212.4 nCPM)
- EFEMP1: (cell type enhanced, 1819.7 nCPM)
- EFHD1: (cell type enhanced, 426.3 nCPM)
- EFNA1: (cell type enriched, 1373.1 nCPM)
- EFNB1: (cell type enhanced, 119.5 nCPM)
- EGFR: (cell type enhanced, 1481.8 nCPM)
- EID2: (cell type enhanced, 57.7 nCPM)
- EIF2AK1: (cell type enhanced, 521.2 nCPM)
- EIF2B2 (eukaryotic translation initiation factor 2B subunit beta): (cell type enhanced, 245.1 nCPM)
- EIF4G2: (cell type enhanced, 1414.9 nCPM)
- EMG1: (cell type enhanced, 73.0 nCPM)
- ENG: (cell type enhanced, 673.5 nCPM)
- ENO1: (cell type enhanced, 2438.6 nCPM)
- ENSG00000281613: (group enriched, 5.4 nCPM)
- EOLA1: (cell type enhanced, 84.0 nCPM)
- EOLA2: (cell type enhanced, 104.4 nCPM)
- EPAS1: (cell type enhanced, 1049.1 nCPM)
- EPHB4: (cell type enhanced, 292.3 nCPM)
- EPN3 (epsin 3): (cell type enhanced, 89.5 nCPM)
- EPO: (group enriched, 18.4 nCPM)
- EPS8L1: (group enriched, 624.4 nCPM)
- EPSTI1: (cell type enhanced, 292.0 nCPM)
- ERAL1: (cell type enhanced, 80.5 nCPM)
- ERGIC3: (cell type enhanced, 705.8 nCPM)
- ERVFRD-1: (cell type enriched, 906.4 nCPM)
- ERVH48-1: (cell type enriched, 370.5 nCPM)
- ERVMER34-1: (cell type enriched, 143.1 nCPM)
- ERVV-1: (cell type enriched, 385.5 nCPM)
- ERVV-2: (cell type enriched, 133.2 nCPM)
- ERVW-1: (cell type enriched, 1171.4 nCPM)
- ESRP2: (cell type enhanced, 71.3 nCPM)
- ETV7: (cell type enhanced, 37.5 nCPM)
- EVA1A: (cell type enhanced, 208.5 nCPM)
- EVA1B: (cell type enhanced, 363.5 nCPM)
- EXO1 (exonuclease 1): (cell type enhanced, 35.1 nCPM)
- EXOSC5: (cell type enhanced, 148.6 nCPM)
- EXTL2: (cell type enhanced, 304.4 nCPM)
- F11R: (cell type enhanced, 254.6 nCPM)
- FAAP24: (cell type enhanced, 19.8 nCPM)
- FABP7: (group enriched, 325.7 nCPM)
- FADD: (cell type enhanced, 93.4 nCPM)
- FADS3: (cell type enhanced, 179.6 nCPM)
- FAM110A: (cell type enhanced, 218.7 nCPM)
- FAM120AOS: (cell type enhanced, 425.3 nCPM)
- FAM184A: (cell type enhanced, 794.3 nCPM)
- FAM3B: (cell type enhanced, 416.6 nCPM)
- FAM43A: (cell type enhanced, 203.9 nCPM)
- FAM89A: (cell type enhanced, 405.2 nCPM)
- FANCE: (cell type enriched, 152.7 nCPM)
- FAR2: (cell type enhanced, 641.0 nCPM)
- FBLIM1: (cell type enhanced, 196.9 nCPM)
- FBLN1: (cell type enhanced, 1557.0 nCPM)
- FBN2: (cell type enhanced, 1452.5 nCPM)
- FBXO27: (cell type enhanced, 77.2 nCPM)
- FDX1: (cell type enhanced, 1367.3 nCPM)
- FGD6: (cell type enhanced, 246.4 nCPM)
- FGF22: (cell type enhanced, 6.6 nCPM)
- FH: (cell type enhanced, 199.6 nCPM)
- FHDC1: (cell type enhanced, 196.3 nCPM)
- FJX1: (cell type enhanced, 34.0 nCPM)
- FLNB: (cell type enhanced, 779.3 nCPM)
- FLT1: (group enriched, 1703.8 nCPM)
- FLT4: (cell type enhanced, 104.1 nCPM)
- FN1: (cell type enhanced, 5994.2 nCPM)
- FN3KRP: (cell type enhanced, 122.1 nCPM)
- FNTA (farnesyltransferase, CAAX box, subunit alpha): (cell type enhanced, 251.2 nCPM)
- FOLR1: (cell type enhanced, 547.4 nCPM)
- FOXI3: (cell type enhanced, 5.2 nCPM)
- FOXO4: (cell type enriched, 317.0 nCPM)
- FSTL1: (cell type enhanced, 591.3 nCPM)
- FSTL3: (cell type enriched, 5794.9 nCPM)
- FUCA1: (cell type enhanced, 250.6 nCPM)
- FXYD5: (cell type enhanced, 668.2 nCPM)
- GAA: (cell type enhanced, 235.6 nCPM)
- GABARAPL1: (cell type enriched, 1337.8 nCPM)
- GADD45G: (cell type enriched, 1977.2 nCPM)
- GALK1: (cell type enhanced, 156.3 nCPM)
- GAPDH (glyceraldehyde-3-phosphate dehydrogenase): (cell type enhanced, 13577.7 nCPM)
- GAS2L3: (cell type enhanced, 101.8 nCPM)
- GATA2: (cell type enhanced, 367.7 nCPM)
- GATA3: (cell type enhanced, 1534.3 nCPM)
- GBA1: (cell type enhanced, 19.0 nCPM)
- GCM1: (cell type enriched, 713.6 nCPM)
- GCNT4: (cell type enhanced, 71.1 nCPM)
- GDE1: (cell type enriched, 443.8 nCPM)
- GDF15 (growth differentiation factor 15): (cell type enhanced, 6139.3 nCPM)
- GDPD5: (cell type enhanced, 134.6 nCPM)
- GGCT (gamma-glutamylcyclotransferase): (cell type enhanced, 501.9 nCPM)
- GGH: (cell type enhanced, 882.3 nCPM)
- GH2: (group enriched, 20.5 nCPM)
- GJA5: (cell type enriched, 455.5 nCPM)
- GJB7: (cell type enhanced, 24.6 nCPM)
- GLB1L3: (cell type enhanced, 13.6 nCPM)
- GLDC: (cell type enhanced, 191.3 nCPM)
- GLDN: (group enriched, 334.1 nCPM)
- GLI3: (cell type enhanced, 332.2 nCPM)
- GLIPR1: (cell type enhanced, 657.5 nCPM)
- GLO1 (glyoxalase I): (cell type enhanced, 424.3 nCPM)
- GLRX: (cell type enhanced, 1097.9 nCPM)
- GM2A: (cell type enhanced, 348.9 nCPM)
- GMPPA: (cell type enhanced, 107.8 nCPM)
- GNA12 (G protein subunit alpha 12): (cell type enhanced, 699.4 nCPM)
- GORASP2: (cell type enhanced, 374.7 nCPM)
- GPATCH3: (cell type enhanced, 43.9 nCPM)
- GPC1: (cell type enhanced, 285.2 nCPM)
- GPC3: (cell type enhanced, 229.7 nCPM)
- GPR146: (cell type enriched, 389.5 nCPM)
- GPR150: (cell type enhanced, 8.5 nCPM)
- GPR32: (cell type enriched, 8.0 nCPM)
- GPR78: (group enriched, 220.1 nCPM)
- GPR87: (group enriched, 315.8 nCPM)
- GPX3 (glutathione peroxidase 3): (cell type enhanced, 2111.1 nCPM)
- GPX8: (cell type enhanced, 310.2 nCPM)
- GRAMD2A: (cell type enhanced, 223.0 nCPM)
- GREM2: (cell type enhanced, 885.6 nCPM)
- GRHL1: (cell type enhanced, 288.7 nCPM)
- GRIN2D (glutamate ionotropic receptor NMDA type subunit 2D): (cell type enhanced, 20.3 nCPM)
- GSDME: (cell type enhanced, 213.4 nCPM)
- GSTA3: (group enriched, 844.4 nCPM)
- GSTA4: (cell type enhanced, 644.9 nCPM)
- GULP1: (cell type enhanced, 860.5 nCPM)
- H2AZ1: (cell type enhanced, 1621.5 nCPM)
- H2BC21: (cell type enhanced, 249.5 nCPM)
- HACL2 (2-hydroxyacyl-CoA lyase 2): (cell type enhanced, 366.3 nCPM)
- HAPLN3: (cell type enriched, 1509.2 nCPM)
- HAUS1: (cell type enhanced, 133.3 nCPM)
- HDAC5: (cell type enhanced, 363.3 nCPM)
- HES2: (cell type enhanced, 141.4 nCPM)
- HEXB: (cell type enhanced, 625.3 nCPM)
- HEXIM1 (HEXIM P-TEFb complex subunit 1): (cell type enhanced, 594.0 nCPM)
- HEY1: (cell type enhanced, 159.6 nCPM)
- HIBADH: (cell type enhanced, 633.3 nCPM)
- HIC2: (cell type enhanced, 52.1 nCPM)
- HLA-G: (cell type enriched, 714.2 nCPM)
- HMG20B: (cell type enhanced, 409.6 nCPM)
- HMGA1: (cell type enhanced, 1124.5 nCPM)
- HMGB2: (cell type enhanced, 1000.3 nCPM)
- HMGB3 (high mobility group box 3): (cell type enriched, 1664.9 nCPM)
- HMGN3: (cell type enhanced, 1179.2 nCPM)
- HMOX1: (cell type enhanced, 847.0 nCPM)
- HNRNPA1L3: (cell type enhanced, 104.0 nCPM)
- HNRNPH2: (cell type enhanced, 389.1 nCPM)
- HPDL: (cell type enhanced, 42.4 nCPM)
- HPGD: (cell type enhanced, 1375.4 nCPM)
- HS6ST2: (cell type enhanced, 278.9 nCPM)
- HSD17B1: (cell type enriched, 107.1 nCPM)
- HSD3B1 (hydroxy-delta-5-steroid dehydrogenase, 3 beta- and steroid delta-isomerase 1): (cell type enriched, 782.0 nCPM)
- HSPA2: (cell type enhanced, 732.7 nCPM)
- HSPA5: (cell type enhanced, 1846.5 nCPM)
- HSPB8: (cell type enhanced, 2162.3 nCPM)
- HTRA4: (cell type enriched, 813.2 nCPM)
- HYAL4: (cell type enhanced, 34.0 nCPM)
- IDH1: (cell type enhanced, 401.9 nCPM)
- IDH2: (cell type enhanced, 988.6 nCPM)
- IFI6: (cell type enriched, 2989.4 nCPM)
- IFNAR2: (cell type enhanced, 67.3 nCPM)
- IGDCC3: (cell type enhanced, 156.4 nCPM)
- IGF2: (group enriched, 411.3 nCPM)
- IGF2BP1: (cell type enhanced, 63.8 nCPM)
- IGF2BP3: (cell type enhanced, 348.8 nCPM)
- IGFBP3: (cell type enriched, 3322.2 nCPM)
- IGFL2: (cell type enhanced, 4.7 nCPM)
- IGSF5: (cell type enriched, 304.9 nCPM)
- IGSF8: (cell type enhanced, 307.7 nCPM)
- IL10RA: (cell type enhanced, 162.3 nCPM)
- IL10RB: (cell type enhanced, 71.6 nCPM)
- IL1RAP: (cell type enhanced, 483.3 nCPM)
- IL22RA2: (cell type enhanced, 3.4 nCPM)
- IL27: (group enriched, 33.5 nCPM)
- IL2RB: (cell type enhanced, 203.4 nCPM)
- INHA: (cell type enhanced, 444.4 nCPM)
- INHBA: (cell type enhanced, 253.2 nCPM)
- INSL4 (insulin like 4): (cell type enriched, 5121.6 nCPM)
- ISG15: (cell type enhanced, 787.8 nCPM)
- ISM2: (cell type enriched, 1122.8 nCPM)
- ISYNA1: (cell type enhanced, 1351.8 nCPM)
- ITGA5: (cell type enhanced, 553.9 nCPM)
- ITIH5: (cell type enhanced, 477.9 nCPM)
- JPT1: (cell type enhanced, 2151.7 nCPM)
- JPT2: (cell type enhanced, 283.4 nCPM)
- KANK4: (cell type enhanced, 197.5 nCPM)
- KAT14: (cell type enhanced, 68.9 nCPM)
- KAT5: (cell type enhanced, 152.5 nCPM)
- KCNF1: (cell type enhanced, 22.9 nCPM)
- KCNG1: (cell type enhanced, 109.3 nCPM)
- KCNK12: (cell type enhanced, 64.7 nCPM)
- KCNN4: (group enriched, 994.7 nCPM)
- KDELR1: (cell type enhanced, 815.9 nCPM)
- KDELR3: (cell type enhanced, 112.6 nCPM)
- KIAA0040: (cell type enhanced, 585.6 nCPM)
- KIFC1: (cell type enhanced, 24.5 nCPM)
- KISS1: (cell type enriched, 1419.6 nCPM)
- KISS1R: (group enriched, 73.4 nCPM)
- KMO: (cell type enhanced, 453.2 nCPM)
- KRT18: (cell type enhanced, 9371.6 nCPM)
- KRT19: (cell type enhanced, 10172.3 nCPM)
- KRT23: (cell type enriched, 590.3 nCPM)
- KRT7: (cell type enhanced, 5987.0 nCPM)
- KRT8: (cell type enhanced, 6860.0 nCPM)
- KRT9: (cell type enhanced, 3.3 nCPM)
- KRTAP19-1: (cell type enriched, 3.5 nCPM)
- KRTAP19-5: (cell type enriched, 3.4 nCPM)
- L1TD1: (group enriched, 162.1 nCPM)
- LAIR2: (cell type enriched, 967.4 nCPM)
- LAMA5: (cell type enhanced, 146.2 nCPM)
- LARGE2: (group enriched, 331.3 nCPM)
- LEP: (cell type enriched, 582.7 nCPM)
- LGALS13: (cell type enriched, 590.0 nCPM)
- LGALS14: (cell type enriched, 100.4 nCPM)
- LGALS16: (cell type enriched, 1836.8 nCPM)
- LGR5: (cell type enhanced, 330.0 nCPM)
- LIN28B: (cell type enhanced, 287.0 nCPM)
- LIPG: (cell type enhanced, 145.4 nCPM)
- LMAN2: (cell type enhanced, 697.5 nCPM)
- LMF2: (cell type enhanced, 138.4 nCPM)
- LMNB2: (cell type enhanced, 98.9 nCPM)
- LOX: (cell type enhanced, 65.5 nCPM)
- LOXL1: (cell type enhanced, 245.8 nCPM)
- LRATD1: (cell type enhanced, 222.4 nCPM)
- LRPAP1: (cell type enhanced, 857.3 nCPM)
- LRRC3: (cell type enhanced, 9.6 nCPM)
- LRRC32: (group enriched, 243.7 nCPM)
- LRRC45: (cell type enhanced, 40.6 nCPM)
- LRRC59: (cell type enhanced, 356.4 nCPM)
- LVRN: (cell type enhanced, 102.1 nCPM)
- LY6E: (cell type enhanced, 23.3 nCPM)
